Organism: Sus scrofa
Source: Gene Ontology annotations
Aspect: biological process
Evidence codes: IEA electronic annotation

Genes annotated directly: involved in, IEA (7):
HMGA2, ITGA2, ITGA3, ITGA8, ITGB1, ITGB3, KDM6B

Further genes annotated to more specific terms (3):
TAF10, HOXA11, SIX2

GO term: mesodermal cell differentiation
The process in which a relatively unspecialized cell acquires the specialized features of a mesoderm cell.
Identifier: GO:0048333
Synonyms: mesoderm cell differentiation
Parent terms: is a cell differentiation; part of mesoderm formation
Child terms with annotated genes: mesodermal cell fate commitment (2); lateral mesodermal cell differentiation (1)
